Organism: Homo sapiens
Source: ChEA3, Enrichr query co-occurrence library
Content: the 300 genes that most often appear with the factor in gene lists submitted for enrichment analysis

Co-occurring genes (299):
HOXD11, HOXD9, HOXD8, HOXD13, HOXA10, HOXC10, HOXA9, CXCL10, HOXC6, AURKB, TINAGL1, FOS, MECOM, HOXA5, WNT5A, PDGFRA, BHLHE40, HOXA11, TWIST1, COL1A1, HOXC8, OSER1, EGR1, HOXA7, GATA3,
NR2F2, CYP1B1, IGFBP5, DLEC1, HOXD3, HOXA13, LOX, FOXC1, PXDN, PITX2, HOXC9, FOXC2, PTP4A3, COL3A1, TGFBI, MEIS2, IGFBP3, HOXB7, HOXD12, HOXD4, THBS1, LPAR1, NR2F1, EN1, COL4A2,
HOXB3, HOXB9, CPA4, ADAM12, PAX6, FN1, PTGS2, COL1A2, HOXB5, NCOA3, PROX1, PCDHB16, HOXB6, HOXC4, ALDH1A2, TFAP2A, OSR2, SLC6A2, TBX2, RUNX1, FOXQ1, CXCR4, MAFB, MEIS1, FOXA1,
IGF2, CDH11, SERPINE1, COL4A1, GREM1, LHX2, TNC, EBF1, BMP2, HOXA3, HAND2, FST, TBX3, LEF1, CXCL12, ISL1, ATF3, CCND2, LOXL2, SFRP1, CCL2, SNAI2, HOXA2, MRTFA, SOX2,
MSX1, CXXC1, TCF21, SIX1, SHOX2, GATA4, CDKN1A, PITX1, RUNX2, KLF4, MSX2, GATA6, SFRP2, COL6A3, DDR2, HOXB8, SOX9, CCN2, LHX9, DLX5, FBN1, FOXD1, SIM2, PPARG, TIMP3,
PRRX1, DLX1, NR4A2, NFIA, COL12A1, EMX2, CDKN2A, PCDH7, TBX15, GATA2, GDF15, VCAM1, ZIC1, SOX11, PLPPR3, HOXC5, EBF3, LPL, WT1, CCN1, C3, DKK1, POSTN, CACNA1A, ZIC2,
DLX2, COL5A1, MMP2, EGR2, CXCL14, KIT, FOSL1, MME, PLAGL1, EGFR, HOXD1, HMGA2, BCL11A, ACTA2, EBF2, DCN, FOXF2, HOXB2, CCND1, ONECUT2, HOXB13, NID1, FZD9, NTRK2, HOOK2,
HTRA1, PAX3, C1QTNF1, ADM, LGALSL, FOXA2, VSIG2, TGFB2, DLK1, NPRL3, SIX2, NPPC, MMP9, CADM1, SPARC, INHBA, POLR2D, IGFBP2, BDNF, EDNRA, STC1, COL11A1, ETS1, BMP4, TFAP2C,
FLT1, HOXA1, HOXA4, ESR1, POU4F1, SMOC2, PLAU, TBX18, FBN2, EPAS1, CFH, COL15A1, HOOK1, EYA4, TFAP2B, CAV1, PRDM1, CSTB, GPX3, HOXC13, FGFR1, HOXB4, SOX6, MAF, LHX1,
FOXF1, ID4, SERPINB8, ID3, NAV2, NCAM1, CELSR1, CADPS2, FLI1, LUM, IGF2BP1, LGALS3, COL2A1, GAD1, MELTF, MGP, SGK1, CCN4, DKK2, ARID4A, HIC1, PAX9, COL5A2, PTX3, IL6,
SLIT1, ID2, GDNF, SOX17, ID1, NFIB, OGN, HAS2, SERPINF1, ANK1, NRG1, PGF, ANXA1, ZEB2, PLAT, VCAN, ZEB1, MEF2C, RGS5, FRZB, HOXC11, NPNT, NRN1, TGFBR3, EN2,
RORA, SULF2, MITF, H19, TAGLN, ZBTB16, IGF1, HAPLN1, BCL2, MLF2, SALL1, DMRT2, ALX4, EDN1, IFIT3, ALDH1A3, CLU, LRIG1, MEST, ASIC2, TIMP1, ROBO1, SEMA3C, PROM1

Transcription factor: HOXD10 (homeobox D10)
